Organism: Homo sapiens
Source: GenCC gene-disease validity submissions

Genes (1):
- ENTPD1 (ectonucleoside triphosphate diphosphohydrolase 1): moderate (autosomal recessive, Ambry Genetics); limited (autosomal recessive, Illumina) PMID:19922813 PMID:24482476; limited (autosomal recessive, Illumina) PMID:2448247 PMID:19922813; strong (autosomal recessive, Labcorp Genetics (formerly Invitae)) PMID:24482476 PMID:29691679; 3 more

Disease: hereditary spastic paraplegia 64
Identifier: MONDO:0014303
